Gene set: PMC3037747__F4
Species: Homo sapiens
Database: Harmonizome dataset PFOCR Pathway Figure Associations 2024
Description: BCR, NFKB, and PI3K/AKT/mTOR deregulation in MCL (Pathway Figure Optical Character Recognition, )
Study: PMC3037747
Link: https://pfocr.wikipathways.org/figures/PMC3037747__F4.html
Set type: pathway
Association: protein-pathway associations extracted from figures in published literature
Measurement: association by literature curation

Genes (8):
- RELB (RELB proto-oncogene, NF-kB subunit)
- TSC2 (TSC complex subunit 2)
- BLNK (B cell linker)
- XIAP (X-linked inhibitor of apoptosis)
- BCR (BCR activator of RhoGEF and GTPase)
- PTEN (phosphatase and tensin homolog)
- RELA (RELA proto-oncogene, NF-kB subunit)
- FAF1 (Fas associated factor 1)
